Transcription factor: PKNOX1 (PBX/knotted 1 homeobox 1) (part 1 of 3)
Species: Homo sapiens
Database: UniBind robust binding sites
Method: ChIP-seq peaks with a well-placed motif match, within 1000 bases of a transcription start site; from most of the collection's experiments

Genes with a site, most supported first (7669):
ISG15, HES4, ENSG00000237436, CAMTA1, ENO1, ENO1-AS1, ENSG00000289914, SLC25A33, MTHFR, CLCN6, DHRS3, ENSG00000288927, CROCCP3, PADI2, ALDH4A1, OTUD3, USP48, ENSG00000285794, ZNF436, ZNF436-AS1, LYPLA2, PNRC2, SRSF10, STPG1, NIPAL3,
AHDC1, PHACTR4, EPB41, SRSF4, PEF1, ENSG00000235790, AC114488.3, AL354919.2, TXLNA, SFPQ, THRAP3, MEAF6, INPP5B, CTPS1, HIVEP3, YBX1, ENSG00000285728, RNU5D-1, RNU5E-6P, EIF2B3, DMBX1, CYP4A44P, CDKN2C, CPT2, NDC1,
NFIA, SLC35D1, ENSG00000233008, DNAI3, LMO4, GCLM, RNPC3, RNPC3-DT, WDR47, SORT1, GSTM3, RBM15, RBM15-AS1, ST7L, LRIG2, LRIG2-DT, RNVU1-23, LIX1L, RNVU1-8, RNVU1-21, MIR5087, RNVU1-2, MIR6077, ANP32E, RNU2-17P,
TARS2, FALEC, ENSA, LOC112268239, GOLPH3L, GABPB2, CDC42SE1, POGZ, S100A16, INTS3, GATAD2B, LOC101928059, EFNA1, GBA1, FDPS, UBQLN4, TSACC, CCT3, MEF2D, TTC24, PIGM, DEDD, TOMM40L, ENSG00000289141, UAP1,
ENSG00000259788, PBX1, ALDH9A1, ENSG00000215838, CREG1, MPZL1, TIPRL, SCYL3, RABGAP1L, TOR3A, IER5, ENSG00000289589, RNASEL, SMG7, SMG7-AS1, IVNS1ABP, ASPM, ZNF281, TNNT2, MIR5191, IPO9, IPO9-AS1, TMCC2, MIR135B, SLC41A1,
ENSG00000286619, ENSG00000203709, ENSG00000289071, LYPLAL1, LYPLAL1-DT, AL513314.1, MIA3, ZNF678, IBA57, KMO, ZBTB18, ZNF695, ZNF670-ZNF695, ZNF670, ZNF669, ENSG00000286747, LINC02897, ENSG00000290683, ZMYND11, GDI2, AL596094.1, FBH1, ANKRD16, LINC00707, ENSG00000285988,
UPF2, CDNF, HSPA14, MSANTD7, ENSG00000231920, SKIDA1, DNAJC1, GPR158, BAMBI, PARD3, ENSG00000226386, LOC441666, ZNF32, DEPP1, ZNF22-AS1, ZNF22, ASAH2, ZWINT, LOC124902546, RHOBTB1, LINC00845, NRBF2, CTNNA3, MCU, KAT6B,
AC010997.3, ZNF503, ZNF503-AS2, POLR3A, RPS24, AC012560.1, CCSER2, LOC124902473, IDE, KIF11, SLC35G1, TBC1D12, MMS19, UBTD1, PI4K2A, AVPI1, SLC25A28, ENSG00000260475, ENTPD7, AL133353.1, ERLIN1, SLF2, AL138762.1, AL133215.3, SFXN3,
PDZD7, GBF1, ACTR1A, ENSG00000166272, CNNM2, LOC107984265, SFR1, SHOC2, BBIP1, TCF7L2, PDZD8, MCMBP, LRRC27, INPP5A, ENSG00000224758, KNDC1, ENSG00000289568, HRAS, POLR2L, TSPAN4, SLC67A1, ZNF195, RRM1, PPFIBP2, IPO7,
CTR9, BTBD10, FAR1, ENSG00000254791, OTOG, HPS5, GTF2H1, ZDHHC13, FANCF, LGR4, CAT, PDHX, API5, LOC100507384, CRY2, ENSG00000289990, DGKZ, CELF1, GLYATL1-AS1, DTX4, OSBP, ENSG00000255139, CCDC86, ENSG00000256196, TMEM138,
CYB561A3, BEST1, WDR74, RNU2-2, RCOR2, COX8A, ENSG00000256100, LINC02724, NRXN2, MEN1, CDC42BPG, ATG2A, ENSG00000275948, KAT5, YIF1A, PC, RPS6KB2, AIP, CDK2AP2, ENSG00000289343, TESMIN, SHANK2-AS3, DHCR7, DHCR7-DT, ANAPC15,
RNA5SP343, UVRAG, ENSG00000255507, MIR708, PCF11, EED, ENSG00000288809, CEP295, ENSG00000245552, MSANTD4, BCO2, NCAM1, PAFAH1B2, ENSG00000254678, IL10RA, HINFP, TRIM29, LOC124900305, TMEM218, ENSG00000289631, PKNOX2, PKNOX2-DT, STT3A, ENSG00000149557, CDON,
LOC105369576, NTM, AP000911.1, AC006205.1, WNK1, ITFG2, ITFG2-AS1, ENSG00000258325, TEX52, LOC124902860, TEAD4, VAMP1, CHD4, COPS7A, AC125494.3, ENSG00000288814, C12orf57, RNU7-1, CLSTN3, AC018653.3, ENSG00000256155, CDKN1B, SPX, C2CD5, DNAI7,
ETFRF1, PPFIBP1, CCDC91, AC022364.1, ETFBKMT, PFKM, SENP1, KANSL2, CACNB3, AC011603.3, LMBR1L, MCRS1, PRPF40B, FMNL3, TMBIM6, BCDIN3D, COX14, AC074032.1, ESPL1, CALCOCO1, HOXC4, ENSG00000273046, COPZ1, ENSG00000289854, CD63,
CD63-AS1, SUOX, IKZF4, MYL6, STAT2, NACA, NEMP1, DDIT3, LOC128125814, MBD6, OS9, TSPAN31, GIHCG, LEMD3, AC026124.2, LINC02454, HELB, YEATS4, PTPRR, ATXN7L3B, GLIPR1L2, ENSG00000198923, AC011611.2, CSRP2, ATP2B1,
ATP2B1-AS1, EEA1, NDUFA12, NEDD1, C12orf75, TMEM263, TCTN1, NAA25, KSR2, TAOK3, HSPB8, CIT, RPLP0, PXN-AS1, SIRT4, MLEC, UNC119B, SPPL3, ENSG00000286493, ABCB9, MPHOSPH9, MTRFR, AC130404.2, AC137590.2, EP400P1,
PXMP2, POLE, ENSG00000256632, MPHOSPH8, ZMYM5, AL355001.2, ZMYM2, RPSAP54, RNF6, AL138966.2, MTIF3, LNX2, ENSG00000186184, SLC46A3, ALG5, EXOSC8, LHFPL6, ENSG00000226519, SMIM2-AS1, INTS6-AS1, ATP7B, ALG11, BORA, MZT1, KLF5,
MIR17HG, MBNL2, GPR183, NAXD, NAXD-AS1, PRECSIT, ENSG00000290808, PARP2, AL355075.4, RPPH1, TEP1, LOC101929718, ZNF219, HNRNPC, CHD8, LRP10, RBM23, ENSG00000237054, ENSG00000280129, PABPN1, NGDN, NRL, DCAF11, RABGGTA, AL096870.6,
AL096870.8, NOVA1, NOVA1-DT, EGLN3, BAZ1A, MBIP, AL132857.1, PAX9, PNN, PNN-AS1, FKBP3, L2HGDH, DMAC2L, FERMT2, AL352979.4, CDKN3, CGRRF1, DLGAP5, OTX2, NAA30, SIX1, SIX4, ENSG00000186369, AL390816.2, PPP2R5E,
ESR2, AL161756.1, MTHFD1, ENSG00000234911, ZBTB25, ZBTB1, SPTB, ENSG00000288779, PALS1, ZFP36L1, MAP3K9, MAP3K9-DT, AC005520.5, COQ6, FAM161B, ACYP1, TTLL5, ERG28, ENSG00000258876, POMT2, GSTZ1, STON2, ENSG00000283627, RPS6KA5, TRIP11,
UBR7, GON7, OTUB2, GLRX5, SNHG10, CCNK, SETD3, MEG3, EIF5, ENSG00000291313, MARK3, KLC1, UBE3A, MTMR10, MEIS2, AC078909.1, FSIP1, LOC105370941, BAHD1, RMDN3, GCHFR, DLL4, EXD1, CHP1, OIP5-AS1,
TP53BP1, SLC28A2-AS1, AC051619.11, SHC4, SECISBP2L, GALK2, COPS2, ENSG00000259467, TMOD2, LYSMD2, AC026770.1, LINC03065, POLR2M, GTF2A2, AC007950.2, PCLAF, ENSG00000259316, ENSG00000243403, RNU5A-1, DIS3L, DIS3L-AS1, SMAD3, GLCE, CELF6, ENSG00000273025,
STOML1, PML, ULK3, PPCDC, ENSG00000260483, PRMT2IP, SIN3A, SCAPER, HYKK, STARD5, LOC105370921, WHAMM, PDE8A, KLHL25, ZNF774, CHD2, TTC23, JPT2, MAPK8IP3, TRAF7, SNORD60, SNHG19, ENSG00000281010, AC009065.7, PGP,
E4F1, ENSG00000279520, ENSG00000260565, PKMYT1, ENSG00000289281, LINC00921, ENSG00000290183, ENSG00000260338, NUBP1, ENSG00000289073, RMI2, LOC105371083, COQ7, COQ7-DT, VPS35L, THUMPD1, GGA2, NDUFAB1, PLK1, NSMCE1, NSMCE1-DT, IL21R, XPO6, AC009133.4, PRRT2,
ENSG00000238045, TBC1D10B, SEPHS2, BCL7C, AC135048.2, AC074050.2, CLUHP3, VPS35, ORC6, MYLK3, AKTIP, RSPRY1, PSME3IP1, ENSG00000260828, CFAP20, ENSG00000260927, GOT2, ENSG00000245768, PDP2, PSKH1, ENSG00000261884, VPS4A, AARS1, DDX19B, AP1G1,
ATXN1L, MON1B, MAF, HSBP1, CDH13-AS2, ENSG00000288849, NECAB2, ADAD2, USP10, ZDHHC7, KIAA0513, ENSG00000289551, LINC02181, C16orf95-DT, ZCCHC14, ZCCHC14-DT, ENSG00000260498, CDH15, TCF25, PRDM7, PITPNA, WDR81, MIR22HG, RTN4RL1, CTNS,
SHPK, ENSG00000262304, CAMKK1, MINK1, NAA38, ALOXE3, RANGRF, ELAC2, HS3ST3A1, HS3ST3B1, UBB, COPS3, MIR33B, MIR6777, DRC3, TOM1L2, GID4, ATPAF2, ALKBH5, USP22, DHRS7B, MAP2K3, WSB1, LINC03146, TNFAIP1,
IFT20, NUFIP2, CRLF3, AATF, PSMB3, ENSG00000265428, ENSG00000280177, FBXL20, AC005288.1, WIPF2, RARA, ENSG00000287644, TOP2A, RAB5C, ENSG00000267261, ENSG00000267658, VAT1, BRCA1, NBR1, ENSG00000267002, SP2, ENSG00000264920, NFE2L1, NFE2L1-DT, SNX11,
SLC35B1, AC015795.1, FAM117A, KAT7, ACSF2, TOB1, NME2, MMD, YPEL2, ENSG00000237854, LOC124904048, ENSG00000291214, GRB2, MIR3678, CASKIN2, TSEN54, ACOX1, TEN1, TEN1-CDK3, LOC105274304, SEPTIN9, CBX8, NARF, NARF-AS2, FOXK2,
USP14, ENSG00000266575, TGIF1, NDUFV2-AS1, ANKRD62, LOC100533852, KATNAL2, HDHD2, ZBTB7C, SMAD4, MEX3C, POLI, ENSG00000277324, LMAN1, RELCH, PIGN, AC064801.1, RTTN, LOC105372180, CYB5A, CNDP2, TSHZ1, RBFA, TXNL4A, AC090360.1,
ADNP2, PARD6G-AS1, FAM174C, PLK5, AC027307.1, MBD3, SLC39A3, ENSG00000267001, TLE6, PIP5K1C, HDGFL2, AC011498.1, DPP9, PLIN3, KDM4B, MLLT1, XAB2, PET100, ENSG00000268400, EVI5L, KANK3, RAB11B, MIR4999, RAB11B-AS1, ZNF414,
COL5A3, AC011511.3, PDE4A, MIR1238, TMED1, C19orf38, SMARCA4, SPC24, ZNF627, ZNF833P, ENSG00000289985, ZNF823, ZNF441, ZNF440, ZNF700, ENSG00000267179, ZNF433-AS1, ENSG00000286098, ZNF433, ZNF20, ZNF136, ZNF44, ZNF563, ZNF442, ZNF799,
ENSG00000268744, ZNF443, ENSG00000268870, ZNF709, ENSG00000269755, ENSG00000196826, ENSG00000230310, ZNF564, ZNF791, ZNF490, GET3, ZSWIM4, BRME1, CC2D1A, PODNL1, DCAF15, RFX1, AC022098.4, PRKACA, LOC124904642, ASF1B, ADGRL1-AS1, GIPC1, TECR, DNAJB1,
MIR639, AKAP8L, RAB8A, ANO8, GTPBP3, SLC27A1, ENSG00000273654, RAB3A, SUGP2, RFXANK, BORCS8, GATAD2A, ZNF101, ZNF14, ZNF253, ZNF682, ZNF66, ZNF85, ENSG00000289297, ZNF430, ZNF714, ZNF431, ZNF738, ZNF493, ZNF429,
AC123912.1, ZNF100, ZNF492, ZNF724, ZNF91, ZNF675, ZNF681, ZNF726, NUDT19, ENSG00000267475, LIN37, SDHAF1, ZNF790, ZFP30, YIF1B, CATSPERG, PSMD8, DLL3, ZNF780B, ZNF780A, AC005614.1, ENSG00000269749, BLVRB, SPTBN4, LTBP4,
TMEM91, B9D2, DMAC2, ARHGEF1, ATP1A3, ENSG00000285505, CIC, ZNF223, ZNF234, ENSG00000289428, APOE, TRAPPC6A, BLOC1S3, ERCC2, RTN2, ENSG00000279407, CCDC61, PPP5C, SLC1A5, TMEM160, NOP53-AS1, SELENOW, TPRX2, LIG1, ZSWIM9,
PPP1R15A, GYS1, RUVBL2, PPFIA3, C19orf73, PIH1D1, RPS11, IL4I1, ATF5, NUP62, MYH14, C19orf48P, ENSG00000267905, ENSG00000268889, SPACA6, LENG1, AC245884.8, LENG9, EPS8L1, HSPBP1, KMT5C, UBE2S, ISOC2, ZNF784, ZNF776,
ZSCAN22, LOC105372480, ZNF837, MZF1, RPL23AP79, ID2, ID2-AS1, MBOAT2, ENSG00000290023, ITGB1BP1, CPSF3, TRIB2, AC009486.2, LRATD1, LAPTM4A, ENSG00000223734, RHOB, ENSG00000290108, ENSG00000224361, ENSG00000289567, MAPRE3, MPV17, SUPT7L, SLC4A1AP, YPEL5,
DPY30, ENSG00000288937, THUMPD2, COX7A2L, PLEKHH2, PPM1B, ENSG00000273106, ENSG00000285542, SIX3, SIX3-AS1, SIX2, XPO1, FAM161A, ENSG00000289247, OTX1, MDH1, WDPCP, UGP2, ENSG00000289943, VPS54, ACTR2, ENSG00000273763, MEIS1, PPP3R1, PPP3R1-AS1,
TIA1, MCEE, DYSF, SFXN5, STAMBP, WBP1, SEMA4F, AC062037.3, ST3GAL5, ENSG00000232504, RNU2-63P, LOC105374852, EIF2AK3, EIF2AK3-DT, AC021188.1, ACTR1B, LOC124900516, ATP5F1BP1, REV1, LOC107985789, POU3F3, AC018730.1, AC017002.6, ENSG00000236307, ZC3H6,
INSIG2, CFAP221, RALB, IWS1, GPD2, PHOSPHO2, CFAP210, ENSG00000214369, ATF2, MIR933, AC096649.1, LNPK, HNRNPA3, AC079305.3, MIR4444-1, TTN, NEMP2, NEMP2-DT, GLS, PLCL1, SPATS2L, ALS2, CREB1, ENSG00000223725, FN1,
ENSG00000230695, PNKD, TMBIM1, BCS1L, ZNF142, ANKZF1, ATG9A, CHPF, TMEM198, STK11IP, FARSB, PTMA, ATG16L1, LRRFIP1, LOC124908011, PPP1R7, PASK, ENSG00000235151, TBC1D20, ZNF343, ENSG00000256566, TRMT6, MCM8, ENSG00000286235, KIZ,
PYGB, BCL2L1, TTLL9, DUSP15, NOL4L-AS1, DNMT3B, PXMP4, XPOTP1, ACSS2, RBM39, ENSG00000289872, PHF20, TGIF2, DLGAP4-AS1, TGIF2-RAB5IF, SAMHD1, MROH8, RPN2, PLCG1, PLCG1-AS1, ACOT8, ZSWIM3, ZSWIM1, ZNF335, ELMO2,
CSE1L, CSE1L-DT, SLC9A8, ENSG00000228663, MC3R, GNAS-AS1, ENSG00000274491, ENSG00000275069, ATP5F1E, ENSG00000289837, ENSG00000130703, DNAJC5, HEMK2, PAXBP1, EPCIP-AS1, LOC101928107, DYRK1A, AP001437.1, AP001437.2, ETS2, LCA5L, SH3BGR, MIR6508, NDUFV3, PKNOX1,
ENSG00000182912, LOC101928796, C21orf58, PCNT, UFD1-AS1, C22orf39, ARVCF, TANGO2, MAPK1, GNAZ, GUSBP11, KIAA1671, ENSG00000231933, KREMEN1, NF2, TBC1D10A, GAL3ST1, MORC2, TUG1, RNF185, MIR3928, TOM1, AL008635.1, APOL3, MYH9,
MYH9-DT, EIF3D, IFT27, ANKRD54, MIR658, GTPBP1, SUN2, DNAL4, TNRC6B, MRTFA, TEF, ACO2, SMDT1, SERHL2, PACSIN2, ATXN10, TUBGCP6, ENSG00000288871, SETD5, THUMPD3-AS1, RPUSD3, RBSN, ENSG00000289750, HACL1, BTD,
TOP2B, MIR4442, AZI2, ENSG00000283563, TGFBR2, UBP1, CLASP2, OXSR1, EXOG, ANO10, LRRC2, CCDC51, TMA7, RHOA, TCTA, ENSG00000290318, IP6K1, PPM1M, TWF2, NISCH, RFT1, TASOR, PDHB, LINC02040, MAGI1,
FRMD4B, FOXP1, CGGBP1, ZNF654, LOC128031834, SENP7, NXPE3, BBX, MYH15, TAGLN3, USF3, AC092468.1, UPK1B, STXBP5L, AC072026.2, WDR5B, ENSG00000242531, WDR5B-DT, SEC22A, AC117480.1, ENSG00000289351, HMCES, AC137695.3, DNAJC13, NCK1,
NCK1-DT, COPB2, COPB2-DT, SLC25A36, HLTF, HLTF-AS1, SERP1, EIF2A, LOC101928105, MBNL1, GFM1, SEC62, FHL1P1, TNIK, LOC102724479, ZNF639, AC083801.2, MAP3K13, ETV5, EIF4A2, SNORD2, AC112907.3, HES1, ENSG00000289385, PCYT1A,
ENSG00000225770, PIGX, CEP19, DRC9, RPL35A, ZNF718, ZNF721, ABCA11P, PCGF3-AS1, WFS1, MRFAP1L1, ENSG00000245468, NKX3-2, LCORL, PPARGC1A, PI4K2B, RBPJ, PGM2, AC095057.2, BEND4, CORIN, DCUN1D4, AC104066.4, SPINK2, AC069307.1,
POLR2B, NAAA, CNOT6L, ENSG00000289379, CFAP299, ENSG00000284516, WDFY3, WDFY3-AS2, MAPK10, PTPN13, AFF1, PPM1K, PPM1K-DT, SMARCAD1, PPP3CA, PPP3CA-DT, INTS12, GSTCD, CYP2U1, CYP2U1-AS1, PLA2G12A, SPRY1, MFSD8, ABHD18, LARP1B,
SCLT1, C4orf33, NDUFC1, NAA15, RNU6-1214P, ENSG00000145391, AC112236.2, NR3C2, RAPGEF2, FSTL5, CLCN3, HMGB2, ENSG00000288728, FBXO8, CEP44, HPGD, ENSG00000251584, GLRA3, AGA-DT, TRAPPC11, RWDD4, SNX25, ICE1, ICE1-DT, ENSG00000250106,
OTULINL, PRDM9, C5orf22, DROSHA, PDZD2, DNAJC21, CAPSL, CAPSL-DT, SLC1A3-AS1, EGFLAM, GHR, HMGCS1, NNT, ENSG00000248092, MOCS2, MOCS2-DT, DEPDC1B, ENSG00000287434, AC093523.1, TBCA, LHFPL2, SSBP2, AC026726.1, ENSG00000205464, CETN3,
CETN3-AS1, ARRDC3-AS1, MIR2277, ENSG00000287180, ARB2A, ARB2A-DT, ARSK, SKIC3, ERAP1, LNPEP, RGMB, RGMB-AS1, CHD1, LOC100289230, ENSG00000271849, DMXL1, ENSG00000249494, SRFBP1, MARCHF3, PRRC1, AFF4, AFF4-DT, SAR1B, PITX1, ENSG00000223539,
CTB-1I21.1, HNRNPA0, CDC23, HBEGF, EIF4EBP3, TAF7, ENSG00000288095, PCYOX1L, RBM22, TNIP1, ENSG00000289970, SLC36A1, G3BP1, ATOX1, LOC100652758, SH3PXD2B, CREBRF, SNCB, EIF4E1B, NSD1, HNRNPAB, ENSG00000289390, GFPT2, CNOT6, ENSG00000250749,
PSMG4, LOC105374901, BLOC1S5, BLOC1S5-TXNDC5, GCNT2, JARID2, ENSG00000271888, CAP2, RNF144B, E2F3, ENSG00000289981, LINC02980, H2BC4, ENSG00000291336, ABT1, ZSCAN31, ENSG00000289467, ENSG00000290051, MDC1, TUBB, IER3, RN7SL353P, HCG22, HCG27, AL662844.4,
ENSG00000229836, SLC44A4, EHMT2-AS1, AGPAT1, RNF5, LINC03219, ENSG00000289559, BRD2, AL645941.3, SYNGAP1, HMGA1, ENSG00000288879, FKBP5, ENSG00000246982, C6orf89, TFEB, CCND3, CIMIP3, GUCA1ANB-GUCA1A, KLHDC3, MEA1, HSP90AB1, ENPP5, CYP39A1, SLC25A27,
CENPQ, MMUT, PGK2, LOC101927020, EFHC1, PAQR8, KHDRBS2, HMGN3, HMGN3-AS1, AL359715.3, IBTK, EPHA7, ENSG00000289081, MMS22L, MIR2113HG, PNISR, ENSG00000228506, ASCC3, ENSG00000260000, RPS24P12, ENSG00000287044, GPR6, AMD1, RPF2, FYN,
FYN-DT, RPSAP45, ENSG00000228624, MAN1A1, AL078600.1, HSF2, STX7, TBPL1, LOC128092253, TNFAIP3, ENSG00000237499, AIG1, ENSG00000229017, UTRN, ZC3H12D, PCMT1, ULBP2, ARID1B, MIR3692, RPS6KA2, PSMB1, TBP, TNRC18, ENSG00000290091, PHF14,
ETV1, SNX13, ENSG00000279048, SP4, ENSG00000290069, HYCC1, PALS2, ENSG00000290106, HIBADH, ZNRF2, STARD3NL, GLI3, PGAM2, POLD2, OGDH, PPIA, GRB10, LANCL2, ZNF736, ZNF680, ZNF107, ZNF138, ZNF273, ERV3-1, ZNF92,
KCTD7, ENSG00000284461, TYW1B, CLDN4, METTL27, HIP1, RSBN1L, VPS50, LMTK2, BRI3, ZNF789, MCM7, AP4M1, CASTOR3P, AGFG2, LRCH4, FBXO24, MOSPD3, NAPEPLD, CTB-30L5.1, HBP1, DUS4L, COG5, DUS4L-BCAP29, PNPLA8,
TES, CAPZA2, PRRT4, BPGM, CREB3L2, PDIA4, ZNF212, ATP6V0E2, ATP6V0E2-AS1, ZNF775, AGAP3, CHPF2, ERICH1, CLN8, CLN8-AS1, KBTBD11-OT1, ENTPD4, ENSG00000253390, KCTD9, CDCA2, BNIP3L, SDAD1P1, TRIM35, PTK2B, ELP3,
FZD3, LETM2, ADAM9, TM2D2, ZMAT4, SPIDR, CHCHD7, PLAG1, ASPH, MIR4470, MTFR1, PEX2, ENSG00000288756, HEY1, LINC01607, ZBTB10, Y_RNA, AC012533.1, PAG1, TRIQK, FSBP, INTS8, CCNE2, ENSG00000253945, SDC2,
RNF19A, YWHAZ, SLEAR, OXR1, ENSG00000253228, TMEM65, RNF139, RNF139-DT, LINC00964, DNAAF11, ZFAT, MAFA, SHARPIN, MAF1, SMARCA2, RFX3, ENSG00000232104, ENSG00000288963, BRD10, MIR4665, AQP3, ENHO, IL11RA, DNAJB5, DNAJB5-DT,
ATOSB, ZBTB5, TOMM5, ENSG00000256966, ENSG00000237557, APBA1, AL162412.1, KLF9, TRPM3, GNA14-AS1, HNRNPK, RMI1, AL353752.2, CKS2, CENPP, NOL8, ENSG00000158169, PTCH1, ZNF367, NANS, AL359710.1, RNF20, PGAP4, INIP, AKNA,
TRIM32, ASTN2, MEGF9, NEK6, MIR181A2HG, SCAI, HSPA5, HSPA5-DT, PBX3, ENSG00000229582, SH2D3C, SLC25A25, NAIF1, IER5L, ENSG00000179082, C9orf78, USP20, ENSG00000224988, LOC105376314, GPSM1, TRAF2, MIR4479, TUBB4B, PNPLA7, GTPBP6,
ENSG00000289620, PNPLA4, ANOS1, HCCS, HCCS-DT, PIR, ZRSR2, SCML1, RPS6KA3, ZNF674-AS1, ZNF674, ENSG00000288759, NDUFB11, RBM10, TIMP1, ELK1, UXT, UXT-AS1, ZNF630, AC244636.3, SUV39H1, OTUD5, RNU6-722P, ENSG00000288908, WDR45,
MAGIX, TSPYL2, VCF2, RRAGB, UBQLN2, LINC01278, AMER1, AL356317.2, SNX12, ZMYM3, NONO, NAP1L6P, NAP1L2, PBDC1, TCEAL4, TCEAL1, PLP1, ENSG00000288597, COL4A6, CT47C1, RPL39, LOC107985694, MOSPD1, LINC02243, INTS6L,
INTS6L-AS1, RBMX, EOLA1, ENSG00000241489, EOLA1-DT, TREX2, HAUS7, IDH3G, SSR4, MECP2, SLC10A3, MPP1, VBP1, GNB1, ENSG00000287828, KCNAB2, NPHP4, PARK7, RERE, KIF1B, RNU5E-1, AL021155.5, AC254633.1, CLCNKB, RNU1-1,
AL137802.2, ENSG00000285853, MUL1, DDOST, SH2D5, AL663074.1, ZBTB40, ELOA, ENSG00000259984, RHCE, MACO1, MTFR1L, AL020996.1, FAM110D, LOC124904769, SLC9A1, IFI6, SNHG12, SNORA44, SNORA16A, TAF12, ENSG00000229388, RN7SKP91, S100PBP, YARS1,
SMIM12, CLSPN, STK40, CDCA8, UTP11, POU3F1, MIR3659HG, AL354702.2, CAP1, ZFP69, MED8, SZT2, HYI, HYI-AS1, IPO13, ENSG00000288573, LOC107984948, KIF2C, PTCH2, MAST2, LRRC41, AC104170.2, EPS15-AS1, OSBPL9, BTF3L4,
PDCL3P6, ORC1, PRPF38A, ZYG11B, LOC100652967, SCP2, GLIS1, MRPL37, LINC01767, ENSG00000237352, USP1, ATG4C, CACHD1, GNG12, GNG12-AS1, ENSG00000235079, ZRANB2, ZRANB2-DT, CRYZ, TYW3, USP33, FUBP1, IFI44L, ZNF326, ENSG00000228175,
SLC30A7, HIPK1, HIPK1-AS1, TTF2, CD101-AS1, WARS2-AS1, AC245014.1, H2BC21, SF3B4, SETDB1, AL592424.1, PIP5K1A, S100A6, ENSG00000289935, CRTC2, CFAP141, PMVK, AL451085.1, SSR2, LOC105371729, AL590666.3, AL590666.1, PRCC, CD1D, ENSG00000227295,
PCP4L1, AL592295.5, RNU6-481P, HSD17B7, MAEL, ILDR2, VAMP4, RABGAP1L-AS1, KIAA0040, COP1, ENSG00000236021, ENSG00000289432, TOR1AIP1, AL353708.3, MR1, C1orf21, C1orf21-DT, ENSG00000279838, CRB1, ENSG00000229989, KIF14, NAV1, ELF3, ENSG00000234678, KLHL12,
LINC01353, FMOD, ENSG00000235363, RHEX, RASSF5, LAMB3, SLC30A1, MIR3122, PPP2R5A, LINC02608, BATF3, TGFB2, ENSG00000232480, SLC30A10, MIR194-1, RAB3GAP2, BROX, AIDA, TLR5, TP53BP2, ENSG00000288999, DNAH14, SRP9, MIR6741, C1orf35,
GUK1, TRIM11, AL139288.1, ABCB10, GALNT2, SPRTN, EXOC8, SIPA1L2, MAP3K21, ENSG00000289057, ENSG00000289377, TBCE, B3GALNT2, ENSG00000289439, WDR37, AKR1E2, AKR1C3, LOC124900291, NET1, ENSG00000242147, MIR3155A, MIR3155B, RNU6-535P, ENSG00000289920, FAM107B,
MEIG1, ENSG00000228181, NEBL, RNU6-1141P, KIAA1217, ARHGAP21, ANKRD26, LINC02652, ENSG00000290014, AL359546.1, ENSG00000289412, EPC1, NRP1, CUL2, ZNF25, ZNF25-DT, BMS1, SNORA74C-1, BMS1P1, ANK3, ARID5B, TATDN1P1, JMJD1C, ENSG00000228065, KIFBP,
PCBD1, DNAJC9, DNAJC9-AS1, ANXA7, PPP3CB, PPP3CB-AS1, DUSP13B, ENSG00000272692, GHITM, ATAD1, CFL1P1, AL157400.1, CPEB3, MARCHF5, TCTN3, ENTPD1-AS1, TM9SF3, HOGA1, ENSG00000249967, LDB1, PITX3, TAF5, CALHM3, ENSG00000289744, LOC102724351,
CASP7, CACUL1, FGFR2, CHST15, Metazoa_SRP, STK32C, PKP3, RNH1, CRACR2B, ENSG00000287935, TNNT3, AC108448.1, TMEM9B, ENSG00000254860, AP006259.1, EIF4G2, LOC124902629, ENSG00000289919, KC877392.1, DKK3, AC124276.1, BBOX1, ELP4, IMMP1L, PAX6,
CD59, PEX16, CHRM4, CSTPP1, MADD, LPXN, ZFP91, ENSG00000255073, FAM111A, FAM111A-DT, LOC100422399, VPS37C, RPS2P37, ASRGL1, AP003306.2, STIP1, ENSG00000289486, POLA2, ENSG00000285816, AP000944.6, DPF2, ENSG00000290061, SCYL1, ZNRD2, ENSG00000260233,
MAP3K11, PCNX3, RELA, RELA-DT, RBM4B, KDM2A, POLD4, AP003419.2, ACY3, NDUFS8, GLTC1, ARAP1, RNF169, MIR326, USP35, KCTD21, DLG2, TMEM126B, FZD4-DT, CCDC82, JRKL, PGR, ENSG00000282728, BIRC2, ALKBH8,
SLC35F2, RAB39A, ALG9, LOC124900313, FXYD6-AS1, AP004609.1, DPAGT1, ENSG00000289553, SC5D, CCDC15, CCDC15-DT, EI24, ETS1, BARX2, NINJ2, RAD52, ADIPOR2, TIGAR, RN7SL391P, TAPBPL, CD27-AS1, PTMS, CLEC4C, ENSG00000214826, LOC374443,
ENSG00000255958, APOLD1, EMP1, H2AJ, ENSG00000289909, WBP11, C12orf60, RECQL, GOLT1B, SOX5, IRAG2, DDX11, DDX11-AS1, AMN1, AMN1-AS1, AC048344.4, ALG10, ALG10B, KIF21A, CNTN1, SLC38A1, AMIGO2, PCED1B, HDAC7, ATP6V1FP2,
ZNF641, AC090115.1, RND1, TUBA1C, ENSG00000258101, TNS2-AS1, SLC61A1, SP1, PRR13, ENSG00000257379, CBX5, HNRNPA1, ENSG00000289154, ENSG00000290814, RAB5B, RNF41, ATP5F1B, ENSG00000287908, TAFA2, XPOT, TBK1, LOC124903098, RASSF3-AS1, LOC105369187, CCT2,
LGR5, AC124784.1, SYT1, ENSG00000257191, ACSS3, ENSG00000257345, AC138123.1, ENSG00000257512, TMCC3, GAS2L3, MYBPC1, ENSG00000279176, AC079174.1, AC007540.1, ENSG00000258072, MIR4496, MVK, MMAB, TRPV4, VPS29, PHETA1, LINC02356, ERP29, HECTD4, RASAL1,
FBXW8, AC131238.1, ANAPC5, LINC01089, LINC02985, AC027290.1, RILPL1, STX2, ENSG00000256810, EP400, FBRSL1, ZNF891, ZNF10, ENSG00000256825, EEF1AKMT1, ENSG00000289827, POMP, ENSG00000289569, UBL3, FREM2, ENSG00000225350, COG3, LINC01198, SUCLA2, SUCLA2-AS1,
CAB39L, SETDB2, SPRYD7, ENSG00000176124, AL159156.1, TDRD3, DIS3, PIBF1, AL442067.3, ZIC5, BIVM, MCF2L, TRDV3, DAD1, CDH24, ACIN1, HOMEZ, TM9SF1, ENSG00000288820, MDP1, ENSG00000260669, LINC01551, SCFD1, AP4S1, STRN3,
FBXO33, LRR1, RPS29, ENSG00000258568, ARF6, MIR4504, CNIH1, MAPK1IP1L, PSMA3, PSMA3-AS1, ARID4A, SLC39A9, SMOC1, SLC8A3, RBM25, ALDH6A1, LIN52, TGFB3, AC007686.4, ENSG00000258380, FOXN3, ENSG00000275198, DDX24, IFI27L1, YY1,
ENSG00000258666, WARS1, WDR25, PPP2R5C, ENSG00000259088, TNFAIP2, ENSG00000259717, ENSG00000289917, ZFYVE21, XRCC3, JAG2, IGHV3-74, SNRPN, LINC02346, CDIN1, ENSG00000288808, IVD, TMEM87A, GANC, FRMD5, AC009996.1, SHF, DTWD1, FAM227B, RPL32P30,
AC068726.1, TPM1, ENSG00000259498, AC013553.3, HACD3, DENND4A, MAP2K5, RNU6-1, SKOR1-AS1, RPLP1, ENSG00000245750, STRA6, ARID3B, EDC3, CYP1A1, MIR6882, COX5A, FBXO22, PEAK1, MIR184, ZFAND6, MESD, ENSG00000176700, ENSG00000291159, AC087286.1,
MFGE8, TICRR, TTLL13, ENSG00000261147, LINC01585, UNC45A, ENSG00000272888, ENSG00000289200, MIR3175, ENSG00000289464, NR2F2, NR2F2-AS1, LINC02253, MEF2A, ENSG00000289271, TM2D3, ENSG00000289028, FBXL16, UBE2I, AC120498.9, NUBP2, SPSB3, ENSG00000260778, ZNF263, AC025283.2,
LINC01569, CORO7-PAM16, CORO7, BMERB1, NDE1, ENSG00000227624, USP31, PRKCB, ARHGAP17, RABEP2, HIRIP3, INO80E, CD2BP2, ENSG00000260219, FBXL19, FBXL19-AS1, SHCBP1, LONP2, IRX3, AC018553.2, ENSG00000260148, CX3CL1, CFAP263, SETD6, ENSG00000289004,
SLC38A7, ENSG00000260650, FHOD1, TPPP3, AC020978.4, PLA2G15, ZFP90, ENSG00000261395, CYB5B, ENSG00000291265, ENSG00000260537, CMTR2, LOC102723786, PHLPP2, ENSG00000279378, CMC2, CENPN, ENSG00000286221, WFDC1, GSE1, C16orf95, FBXO31, MAP1LC3B, AC126696.1, AC134312.2,
AC135782.3, ANKRD11, RNU6-430P, ENSG00000197912, URAHP, LIAT1, LOC105371430, DBIL5P, RAP1GAP2, ZZEF1, CYB5D2, MED11, SPAG7, AC004771.4, DERL2, MIS12, TMEM102, FGF11, SHBG, SAT2, CHD3, ENSG00000275011, VAMP2, ENSG00000263620, BORCS6,
AC027045.2, ZNF18, ENSG00000289910, SNHG29, ENSG00000277108, B9D1, MAPK7, ENSG00000265060, LOC105371712, PPY2P, PIGS, PROCA1, AC005562.1, ENSG00000264538, ENSG00000290928, SUZ12, ZNF207, MIR632, CCL2, TAF15, AC015849.2, ACACA, AC006441.4, CDC6, ENSG00000278918,
AC004231.3, TBC1D3P7, KRT15, JUP, ODAD4, NKIRAS2, STAT3, TUBG1, RETREG3, PLEKHH3, LINC00910, MPP2, MEIOC, DBF4B, MAP3K14, WNT3, ENSG00000262879, KPNB1, ENSG00000263798, ENSG00000289599, FLJ40194, ENSG00000250282, MRPL27, EME1, TOB1-AS1,
AC005920.1, AC005920.3, ENSG00000263096, TMEM100, MSI2, VEZF1, TSPOAP1, SUPT4H1, RNF43, PRR11, SKA2, BCAS3, TANC2, AC005972.3, DCAF7, ENSG00000288894, MAP3K3, SNORD104, SNHG25, SNORA50C, ENSG00000281311, AXIN2, RNA5SP444, PRKAR1A, SOX9,
SOX9-AS1, ENSG00000227036, GPRC5C, CD300LB, LOC107985074, USH1G, OTOP2, TRIM80P, SUMO2, ENSG00000265342, MIR4738, WBP2, MGAT5B, SEC14L1, SYNGR2, C1QTNF1, FASN, CSNK1D, ENSG00000287737, WDR45B, ENSG00000279613, RAB40B, ENSG00000289945, CLUL1, NDC80,
METTL4, AP005432.1, MPPE1, AP001269.4, SEH1L, RNMT, MIMS1, ZNF519, TTC39C, OSBPL1A, DSC2, RNF138, ENSG00000265008, DTNA, GALNT1, SMAD2, CTIF, ENSG00000266905, C18orf54, STARD6, TCF4, WDR7, TXNL1, NEDD4L, ZCCHC2,
CD226, ZNF407, ZNF236, SPMAP2, GZMM, BSG, ENSG00000267751, AC004449.1, TMEM259, TCF3, RNU6-993P, ZNF556, TBXA2R, SIRT6, MPND, ALKBH7, ZNF557, MBD3L3, CD320, ZNF558, MBD3L1, AC008734.2, ZNF562, TYK2, PLPPR2,
SWSAP1, AC024575.1, ZNF491, AC008543.5, ZNF69, ZNF763, ENSG00000257355, ZNF878, ENSG00000213297, ZNF625, AC018761.3, RAD23A, YJU2B, PTGER1, CYP4F11, TPM4, ENSG00000290070, RN7SL823P, ENSG00000269095, BABAM1, ENSG00000269307, IFI30, AC005759.1, ENSG00000259242, ZNF93,
ZNF90, ENSG00000267383, ZNF737, ZNF626, ENSG00000269110, LOC105372321, ZNF257, ZNF730, ENSG00000269107, ENSG00000283201, AC092329.4, ZNF254, AC008798.2, RPL9P32, ANKRD27, RGS9BP, PDCD2L, ATP4A, ARHGAP33, LRFN3, POLR2I, ZNF585B, ZNF875, ENSG00000267319, ZNF781,
ZNF573, ENSG00000267422, DPF1, SARS2, MRPS12, GMFG, PRX, NUMBL, COQ8B, ITPKC, SNRPA, ACTMAP, RAB4B, ENSG00000171570, EGLN2, CCDC97, TGFB1, GSK3A, ENSG00000279539, ZNF284, CEACAM20, ZNF296, ERCC1, EML2, GIPR,
ENSG00000267395, HIF3A, CCDC8, MEIS3, CARD8, DBP, PLEKHA4, SAXO3, FLT3LG, ENSG00000273189, PRMT1, KCNC3, AC010325.2, CTU1, ENSG00000269130, ZNF175, ENSG00000289967, ZNF766, ZNF331, AC020922.4, IL11, ZNF579, NLRP4, PEG3, ENSG00000279541,
ZNF418, ZNF497, ENSG00000252211, ENSG00000268230, ENSG00000269054, CHMP2A, KIDINS220, NBAS, PUM2, ENSG00000235497, ATAD2B, UBXN2A, DNMT3A, KIF3C, SLC35F6, ABHD1, IFT172, BABAM2, RBKS, TRMT61B, ENSG00000289727, ENSG00000119812, SLC8A1, ENSG00000288992, PKDCC,
CAMKMT, AC093702.1, RN7SL414P, CALM2, MSH2, ACYP2, ENSG00000289065, CCDC88A, COMMD1, EHBP1, SPRED2, LOC105369167, ENSG00000226819, AAK1, PAIP2B, TPRKB, ENSG00000279201, MTHFD2, SLC4A5, MRPL53, IMMT, AC009309.1, CHMP3, SMYD1, CYP4F32P,
FAM95A, LOC105373496, TMEM131, MGAT4A, LIMS1, ZC3H8, PAX8, PTPN4, SFT2D3, SAP130, R3HDM1, QTMAN, EPC2, LYPD6, ARL6IP6, PRPF40A, SCN2A, CSRNP3, B3GALT1, AC073050.1, ENSG00000213981, SP5, LINC01124, ENSG00000234350, DLX2-DT,
RAPGEF4, SP9, NFE2L2, LINC01090, MIR1245A, MIR1245B, HSPD1, SATB2, SATB2-AS1, SGO2, BMPR2, AC064836.3, ENSG00000289490, RAPH1, TNP1, ARPC2, CDK5R2, DNAJB2, ENSG00000227432, CT75, ENSG00000283451, ITM2C, NMUR1, ENSG00000289018, COPS7B,
PDE6D, USP40, HJURP, COPS8, COPS8-DT, UBE2F, UBE2F-SCLY, GPR35, PDCD1, AL034548.1, NRSN2-AS1, RBCK1, FAM110A, SDCBP2, SDCBP2-AS1, MRPS26, UBOX5, FASTKD5, LINC01433, SNRPB2, AL034428.1, LOC284788, DYNLRB1, TP53INP2, GGT7
